Organism: Candidozyma auris
Source: Gene Ontology annotations
Aspect: cellular component
Evidence codes: IEA electronic annotation

Genes annotated directly: part of, IEA (6):
B9J08_002327, B9J08_003055, B9J08_003294, B9J08_003432, B9J08_003944, B9J08_004843

GO term: eukaryotic translation initiation factor 3 complex, eIF3e
An eukaryotic translation initiation factor 3 complex that contains the PCI-domain protein eIF3e.
Identifier: GO:0071540
Synonyms: eIF3e-containing eukaryotic translation initiation factor 3 complex
Parent terms: is a eukaryotic translation initiation factor 3 complex
